Organism: Bos taurus
Source: Gene Ontology annotations
Aspect: biological process
Evidence codes: IEA electronic annotation

Genes annotated directly (1):
- CLEC14A (C-type lectin domain containing 14A): involved in, IEA

GO term: vascular endothelial growth factor receptor-3 signaling pathway
The series of molecular signals initiated by a ligand binding to a vascular endothelial growth factor receptor-3 (VEGFR-3) on the surface of a target cell, and ending with the regulation of a downstream cellular process, e.g. transcription.
Identifier: GO:0036325
Synonyms: FLT4 signaling pathway; VEGFR-3 signaling pathway; VEGFR3 signaling pathway
Parent terms: is a vascular endothelial growth factor receptor signaling pathway
